PMC7772531-mmc1.xlsx-DOWN U138 CPT-Calcium Signaling Pathway
Homo sapiens, Enrichr library Rummagene signatures

Study: PMC7772531
Set type: gene sets mined from supplementary tables of open-access papers
Resource: https://rummagene.com/

Labelled down (14):
ADCY8 CACNA1G CAMK2D CHRM3 GRIN2A ITPR2 P2RX7 PDE1C PDGFRA PDGFRB PLCB1 PPP3CA PRKCA PTK2B
